# proprotein convertase 1/3 deficiency

Organism: Xenopus laevis
Source: Alliance of Genome Resources disease annotations
Evidence codes: IEA electronic annotation

A syndrome characterized by severe childhood obesity, hypoadrenalism, hypogonadism, reactive hypoglycaemia, and elevated circulating levels of certain prohormones that has material basis in homozygous or compound heterozygous mutation in the PCSK1 gene on chromosome 5q15.

Associated genes (2):
- pcsk1.L (proprotein convertase subtilisin/kexin type 1 L homeolog): implicated via orthology, IEA based on PCSK1 (Hsa)
- pcsk1.S (proprotein convertase subtilisin/kexin type 1 S homeolog): implicated via orthology, IEA based on PCSK1 (Hsa)

Identifier: DOID:0111698
Synonyms: obesity and endocrinopathy due to impaired processing of prohormones; obesity due to prohormone convertase I deficiency; obesity with impaired prohormone processing; PCI deficiency; PCSK1-RELATED CONDITION
Parent terms: is a autosomal dominant disease; is a autosomal recessive disease; is a syndrome; is a endocrine system disease; is a obesity
